Organism: Homo sapiens
Source: Harmonizome dataset COSMIC Cell Line Gene CNV Profiles
Set type: cell line
Association: gene-cell line associations by copy number variation of gene across cell lines
Measurement: copy number variation by microarray

High copy number (9):
NUP107, SLC35E3, LOC100130075, CPM, MDM2, HPVC1, SEC61G, EGFR-AS1, EGFR

Low copy number (26):
MED23, MIR4473, MLLT3, MIR4474, MIR491, SNORA30, FOCAD, HACD4, IFNB1, IFNW1, IFNA21, IFNA4, IFNA16, IFNA17, IFNA14, IFNA10, IFNA7, IFNA22P, IFNA5, KLHL9, IFNA6, IFNA13, IFNA2, IFNA8, IFNA1,
IFNE

Set: DK-MG
